Factor: TBP (TATA-box binding protein) (part 7 of 9)
Species: Homo sapiens
Database: GTRD 20.06
Method: at least one ChIP-seq meta-cluster of the factor in the promoter, -1000 to +100 bp from the transcription start site

Bound genes, continued:
RNU6-999P, RNA5SP89, AC104129.1, LINC02590, DSEL-AS1, CANX, AC090505.2, CPNE8, TASOR, LOC124900243, LINC01932, SESN1, BAZ1A-AS1, METRNL, TOP2A, SIKE1, LPAR6, ADAM1B, RNU7-1, MIR659, CORO1B, OXSM, FAM47E-STBD1, EN2-DT, ST7-AS1,
ENSG00000280387, LOC105371129, CMTR2, FLNC-AS1, UBE2L6, CCDC28A-AS1, FBXO38, LOC101928499, RNA5SP34, TRBV7-6, LOC101928087, LAMTOR2, CFAP36, DCUN1D3, TRPV4, GPR37, RPGRIP1L, NR6A1, DOCK8, AL138899.1, TDO2, TRMT2B, SPATA3, VAMP4, LOC102723831,
ENSG00000272195, AMPD2, TMEM79, OXA1L-DT, PLPP6, NCKAP1L, SNORA1B, SLC37A3, IGHV4-34, PAGR1, LOC101928622, WDR81, MPHOSPH6, ENSG00000151067, H2AC13, ENSG00000238257, FAM111A-DT, MT-TW, ENSG00000238123, SOWAHC, MAN2B1, VN1R18P, JKAMP, POLR3C, ZNF687,
SLCO1B3-SLCO1B7, CWC27, PALLD, IGHV3-23, UFD1-AS1, PIGF, ZNF583, WIPI1, PCGF6, KCNQ1, ENSG00000229862, ENSG00000281657, AC004832.4, ENSG00000231072, AL023806.1, ABCB11, ARL6, GRK3, ENSG00000259171, ENSG00000250247, ABCF3, CT45A1, MAP7D1, CPD, TM7SF2,
UQCC2, ENSG00000269755, RPL19P14, NEK2, COQ2, RASGRP2, AC135048.2, ENSG00000248515, ENSG00000271264, AL117348.1, ENSG00000246877, STH, CLK2, NFKBIB, ERLN, TMEM59, BACH1-IT3, ZKSCAN4, SAP30L-AS1, FAM186A, KCTD20, MRPS15, PKD2L2, BMP7, ENSG00000214581,
AC005618.1, ENSG00000263212, IGLVI-68, ZNF383, ENSG00000279771, RNVU1-22, RPL32P3, ENSG00000274760, KCTD9, RIOX2, PLD1, ENSG00000272933, LSM7, HRC, CDH5, ENSG00000275871, RPL9, PES1, EVL, ENSG00000261265, ARHGEF17-AS1, SRCIN1, ENSG00000259285, IRF2BP1, YPEL2,
NIPBL, MX2, CHD9, RN7SKP172, CDC25A, SDSL, LGI3, TMEM182, PRICKLE1, CRB1, EPG5, CCP110, ENSG00000237090, KLHL5, MIR4727, AGK-DT, ENSG00000280186, HSD17B1, AL591030.1, GOLGA6A, CIMAP1C, SPAG4, ENSG00000213783, ZNFX1, CEL,
NDST4, DLG1-AS1, ADGB-DT, HIST1H3B, HENMT1, SMARCC1, KATNBL1, SBF2-AS1, ENSG00000267144, SWSAP1, OTUB2, ENSG00000257359, ACTRT3, ENSG00000226074, ZDHHC19, LINC01972, EXOC1L, AL158151.3, ENSG00000196295, BTN1A1, HSD11B1-AS1, SLC22A20P, LINC00578, UBL3, ENSG00000234356,
ENSG00000273167, MROH8, SLC9A5, ENTPD3-AS1, LEMD1, TXNRD2, SLC7A5P1, ENSG00000279822, ZNF440, ENSG00000257303, PLD5, AC025754.1, EPCAM, PIK3C2A, GLT8D2, SMAD5, SKIDA1, TENM2, NBEAL2, ENSG00000232098, GVQW3, MED17, PHF3, AC129492.2, C11orf21,
PRRC1, CES1, TMEFF1, FYTTD1, FUBP3, AC007923.1, PTGS1, ENSG00000267986, LY6H, ZFPM1, ENSG00000225216, RMND1, SNX18, JMJD7, AC091564.6, RIMKLA, ENSG00000273171, MIR618, DLX4, CXCL17, ZNF280D, MIRLET7IHG, SLC30A7, ABHD16A, RN7SKP55,
NBEA, HOXA7, ENSG00000227295, LMOD1, POU2AF1, LINC01989, H3C11, ENSG00000255198, TMA16, AC092171.4, SFT2D3, BOP1, SPMIP4, AL117335.1, CACNB2, TMEM269, PRKAR2B, FHOD3, ENSG00000260519, RHOG, CEP295, PLK1, PTGER4, ZBTB7C, GAS1RR,
ENSG00000228285, ZZZ3, AL132671.1, ENSG00000233272, RGMB, ZNF576, LYN, NTSR1, BTG3-AS1, ATP2A1, AC002310.2, RGS11, RIOX1, ENSG00000250357, ZNF23, ENSG00000179420, TAOK2, ENSG00000269236, RANBP1, FAM167A, ENSG00000250258, GPN2, AC006116.9, AC011507.1, PIKFYVE,
AC087289.1, AC078846.1, RNA5SP512, ENSG00000260342, AC018878.1, TSTD3, WWC1, STAG2, HERPUD1, AL360182.2, ENSG00000267340, AC063976.1, AKR1C2, RGS1, CD69, FLI1, PLCG1, NCKAP5L, ENSG00000237945, GNB1-DT, ZNF728, TMED10, CTDSP1, TRBV23-1, PPP6R1,
ID3, TALDO1, ZNF562, FES, BABAM1, CLPX, HSPD1P12, TLR7, DAAM2-AS1, MRPS30-DT, PIK3IP1, VPS52, ZNF475, SZT2-AS1, ENSG00000242358, CHMP1A, RNA5SP295, IPO8, POT1, GPHN, ZNF892, BBS12, UNKL, LOC107985532, LINC00629,
SMPD4P1, ENSG00000253477, SDR42E1P5, PURPL, STARD4, PLEKHM2, RNA5SP18, ZNF563, NPHS1, ATP6V1B2, MIR184, ENSG00000268173, MTMR12, GBA2, ENSG00000225446, ZFP37, CCZ1, ARIH2OS, FAF1-AS1, RUMY2, SEC13, EPB41L1, ADARB1, PPP1R16B, AC005736.2,
SNHG29, GAP43, CA13, LINC02268, PLA2G4A, CELA2B, LERFS, ENSG00000215492, AHDC1, TRIM26, MAP2K3, ZCCHC24, SNORA84, SLC25A33, MRPL45, NSMCE3, ENSG00000280194, SENP5, RWDD2A, CEP131, DIS3, SHPK, RNU5A-8P, RAB29, AL590666.1,
DNAH1, RNASE11-AS1, ZNF695, C17orf114, ENSG00000232059, ENTR1, RN7SL43P, ENSG00000237415, ABHD8, TMEM11, ENSG00000262660, LRRC8D, MIR6891, OR3B1P, LOC105378933, SLC2A6, RHOBTB3, MYBPC2, MAG, PPP2R5D, SOX15, ATG12, TEX38, SSBP3, AGRN,
LRP4-AS1, HEG1, EHD2, BAZ1B, YDJC, KCNN2, ENSG00000243024, ENSG00000239793, CADM2, TENT5D, RPL8, SCAT8, ZNF141, ENSG00000225173, LOC105374769, ZMYND11, ENSG00000272374, ATPAF2, VPS37D, TNFRSF14, FGF14, MARCHF7, ENSG00000215447, AL136131.2, CXXC4-AS1,
ORM2, ENSG00000228791, AP000355.1, UBE2F-SCLY, PAIP1, PTK2, LHX1, SPIRE1, ATP2B3, PAXIP1, UBQLN4, CDT1, INSIG1, ZKSCAN7, AC087190.3, RPL10A, DHX30, RNVU1-6, NUDT12, FERMT1, SENP8, POR, COL4A2, CDH8-AS1, NLGN4X,
ENSG00000231529, CYCTP, AC112220.2, AC005332.4, PLEKHF2, INTS11, AF129408.1, UNG, LOC124902108, C2CD2, CWC15, RNU6-928P, POLL, LILRB3, MRPS10, LOC100130714, HACL2, ENSG00000270775, FAM114A2, ATP2B4, METTL21AP1, ASB2, LINC03011, TPM3, IFT38,
ENSG00000272104, EZH2, ERAP1, PARM1, MPC2, AC004771.4, ZC3HAV1L, ORAI2, URB2, INTS6, TTC29, RN7SL520P, TBX6, THOP1, ENSG00000245468, COMMD6, AC009743.1, TSC22D2, ZNF321P, PBX1, PIGO-AS1, CACNB4, MIR5708, SEC24C, WDR48,
KLHDC3, ZNF84-DT, HMGCS1, BBS7, H2BC11, CHST6, NEGR1, PSMD14, GFUS, ENSG00000283352, ZNF8-ERVK3-1, CHRNE, GTF2H3, ENSG00000279429, LY6K, USP45, STIMATE-MUSTN1, RNA5SP359, PLA2G4C, CD99L2, RAB35, FPGS, ENSG00000259215, LAMC2, ENPP4,
GINS1, IFT80, ENSG00000240535, ENSG00000237639, TNFRSF11A, ENSG00000279791, PSMD7, ENSG00000236281, KCNC4-DT, ODF2, ENSG00000244300, TSNARE1, S100A1, DANCR, SIL1, ESPN, DCTN2, ENSG00000236099, BCAR1, CCDC88C, SYNE4, ENSG00000280349, AL121768.1, HRH1, ITGAE,
PPARGC1A, ENSG00000280308, NES, RASSF8, CSNK2B, FRY, CRACR2A, AJ009632.2, PRAP1, ACER3, RHOT2, POLR2J2, ENSG00000273004, RPL31P30, PARP14, B9D2, MT-TR, VNN3P, ZKSCAN8, DCUN1D5, CTSA, ALKBH5, RSAD2, CNOT9, ADM,
WTAP, DNAJB8-AS1, LINC00642, AC024909.1, SPN, RPL7P4, FASTKD4, SUPT20H, SUCO, TXNIP, PRRG1, EFNA4, FCRLB, FTSJ1, ARRDC1-AS1, DDX18, LOC124904411, ENSG00000260148, MRPL20-AS1, WIPF2, SAXO3, GCC1, NAA50, BAZ2A, ENSG00000269473,
TNFRSF17, CYP4F12, FMO6P, GSC, TNFSF13B, FOXP4-AS1, EMSY-DT, ATXN2L, GPATCH11, ENSG00000227790, GPX5, LPGAT1, CD48, TTBK2, KARS1P2, MAP4K4, IFI35, ZNF276, CDV3, EIF2S3, DSE, ENSG00000237786, GLUD1P3, MANEAL, AC092941.2,
AC008703.1, RFXANK, AC040174.1, PRSS57, OCIAD2, KLHL36, GOLGB1, ENSG00000262294, PHF10, PHLPP1, MADD, SKAP1, ACOT1, ZNF281, H3P41, AL158847.1, PABPC1, ENSG00000259341, DHX16, RNF216P1, ENSG00000234832, IFT70B, RNA5SP528, ENSG00000228917, AC074135.1,
RN7SL429P, CXXC5, AC135507.1, MTMR11, HOXA3, AC022154.1, IDH1-AS1, ENSG00000255169, COL8A2, CBX3P2, SHMT1, PMEL, PSEN1, STOM, DNAJC3-DT, AC135050.5, AL353622.2, ENSG00000255104, FAN1, FANCE, AC131235.3, HDHD5, TMEM116, TMEM268, ZFP69,
PHC3, IL18RAP, NRSN2, ZSCAN10, IFT52, ACTR3C, DLL3, SCARNA11, AHI1-DT, ENSG00000253552, TTC23L, AL353604.1, PRR36, SLC34A2, CCDC47, FBXO24, ZNF285, ANAPC4, CYP26B1, CXorf49C, CFAP58-DT, ENSG00000234680, RAC2, CCDC186, LANCL2,
ENSG00000263326, AC079907.1, AL390786.1, FRS2, UGT2B26P, TXNL4A, NID1, MTA3, SNRNP40, MARK2, SDCCAG8, CHD8, CA5A, ATM, ENSG00000249852, NFATC1, LINC02372, ENSG00000256237, CLBA1, TAS2R6P, NFIC, ENSG00000279296, S100P, CROT, POLDIP3,
RN7SL698P, RN7SL337P, SEPHS1P6, PKMYT1, IMPACT, AC009087.1, KIF21A, WWP2, RBMXL1, PPY, AL354754.1, GYS1, ENSG00000197912, SLC30A9, EGFR-AS1, RNU5F-1, HBQ1, DUSP11, NODAL, ENSG00000234922, AL136301.1, ECM1, ZNF587B, OSBPL10, MED11,
AL662844.4, RNF215, DDX17, SOX1, SASH1, ENSG00000237276, CDKN2C, ZNF616, LRATD2, RN7SL291P, BX539320.1, SCN8A, UCP2, ATAD2B, DPH5, ENSG00000255257, PCDHGA1, VSX1, ENSG00000253213, AP4S1, GGH, SLC12A6, TCEAL1, LINC02615, MEIS1,
ENSG00000236394, LINC00323, YY1AP1, ZSCAN1, HSD3B7, ZIK1, CDK16, MRPL47, RNA5SP419, OAF, MT-TC, AC116447.1, ENSG00000272170, ENSG00000254929, ENSG00000225807, MIR589, LCORL, CD72, AC126696.1, CRACDL, SMIM29-AS1, YIF1A, SLC20A2, MICAL3, VAV2,
PIGL, C8orf33, TTPA, COMT, CCN1, C9orf78, ENSG00000258777, AL033381.1, APPL2, R3HCC1, ENSG00000228432, DZIP1, ZNF235, PKP4, MIR6790, SNU13, ENSG00000266929, BLACAT1, UXT, LOC105372132, NOXA1, FN1, BCL2A1, HOXA11, DNAH11,
ENSG00000280852, R3HDM2, SLC25A24, MMEL1-AS1, RNU4-2, C8orf89, CT66, IFT81, SCOC, FADS1, AXIN1, CCDC68, GTF3A, SMARCA5, PFKL, NDRG3, MRPL11, GCAWKR, AC004875.1, COX15, ENSG00000279753, PSMG3, ANKS3, NCK1-DT, CHRAC1,
ENSG00000273712, PLCB4, SLC9A7P1, AC008592.2, ODAD4, ENSG00000225407, STAP1, LUC7L2, ENSG00000198211, RUNDC1, EHD3, ENSG00000258125, AC073957.1, COPS8-DT, TTLL10, CKAP2L, TUFT1, ARHGEF12, ELOVL4, SLC26A10P, ENSG00000235636, ZSCAN9, FAF2, RAB3IL1, MIR6797,
AC023389.1, ENSG00000279056, SIAH2, CCDC43, SLC12A2-DT, AC093627.1, ZNF561, MRPS12, RHBDD2, UBXN1, CDC40, FIP1L1, MARVELD1, LINC01271, ATE1, STYX, ENSG00000278215, PFN1, PDLIM3, AC011374.2, SLC25A28, VAMP3, RNU6-370P, AGPAT1, CCDC117,
USP5, PADI3, ZNF879, C4BPB, LINC00940, LOC101929609, DDO, ABCC13, SAP30L, GTF3C6, ENSG00000269110, LOXL2, NR2E1, ST3GAL5, ACOX1, ENSG00000259863, UROS, AC008115.1, SGSM3, ST3GAL4, LINC02824, AC018767.3, MAP2K1, LTA, LINC01864,
GPER1, SSC4D, PYCARD-AS1, RBM33, AC013451.2, PROCR, NDUFA3, PQBP1, ENSG00000269533, AC120114.2, C8orf76, WDR5B-DT, FBXO6, BTN3A3, CIP2A, RECQL5, ANKRD40, ENSG00000275944, LINC01366, ENSG00000255326, GMDS-DT, WNK3, ITGA9, GNAQ, XRCC2,
RNA5SP468, MAHAC, BCL2L12, ATP6V0E1, CNBP, WIZ, C11orf58, PDCL2, NPLOC4, ZNF230-DT, EIF2S1, ENSG00000235319, RALGAPA2, AC099508.1, NWD1, MDN1, RNPC3, ADPRM, ENSG00000279123, CMAHP, AC139795.2, ENSG00000265125, C5orf34, DAB2IP, DUT-AS1,
ENSG00000233825, DSTN, DUSP14, ENSG00000277327, PDIA4, FHL1, SNORA71D, ENSG00000283515, RAD50, CARMIL2, MAGEC2, DGUOK-AS1, MCM8, ENSG00000228998, COQ7-DT, ACAP1, SLC6A7, TRIM23, AC005486.1, GPR89P, SMG5, AL139807.1, MRPS23, COX6B1P6, SNORD96A,
CHERP, GRHL1, ARID2, RBM39, RMI1, PPP5D1P, ENSG00000236677, SNRNP70, KRTAP9-8, TIAM2, ARHGAP20, SREK1, ZNF318, RNU5E-1, CAPN5, NBDY, RAD51C, YY1, SLC15A4, TOP2B, ENSG00000251967, GLUD2, CTNS, ZNF510, H3C9P,
ENSG00000224647, TSLP, ZNF66, PIN4, DGCR6L, LSM2, LINC01217, TMEM245, DIAPH1, GID8, SLC49A3, DNTTIP2, SRSF10, ENSG00000270673, CFAP73, OSBPL3, ASPHD1, RBMX, ENSG00000213981, SMAP1, MRPL37, VARS1, MED13, USP54, AIMP1,
SETX, MARS1, ENSG00000254860, ENSG00000279063, ENSG00000273472, RNU1-104P, OLMALINC, CASTOR2, NDUFB9, YIPF3, SRD5A3, MTG2, HLA-DRB1, SNORA16A, MALT1, PTPN1, GEN1, KBTBD6-DT, ENSG00000265257, RUSF1, OPTN, RNF167, C19orf85, KLHL33, CCL3,
OR2W1-AS1, FBXO42, ROMO1, ENSG00000187481, RAB30-DT, DUOX1, ERGIC2, VEGFB, TBX21, ZNF770, SNORD59A, NEK5, CBLL1, BAIAP2L1, ZNF83, ITGA2, ICAM3, NUDT16-DT, NCS1, ARRDC3-AS1, ENSG00000182109, FAM229B, ABHD17C, LGR4-AS1, GLYATL1,
APEX2, TXNDC17, SELENOS, LINC00853, RNU6-294P, LINC01910, KIF3C, TAF4B, ENSG00000232406, SYT11, ENSG00000249266, ENSG00000264150, CYP27B1, HERC4, CORO2A, ATP6AP1-DT, EFHB, BTD, TENT5A, SLC35A5, AP000781.1, ZFPL1, ZNF800, GALNT10, LINC02371,
TIGD6, BISPR, CCDC171, WAS, TMEM231, DNAJC5, C1orf216, BARD1, ESYT2, ENSG00000255267, ENSG00000256103, SLCO1B3, SH3BGRL, AC018653.3, MMP25, MBLAC2, GRPEL2, FBXO10, SRSF1, KIR3DL3, FLNC, ENSG00000262691, ODR4, AC005540.1, KCNN4,
AC105137.2, DIDO1, SNORD42B, CALN1, AC138466.1, ACVR1C, NEDD1, RNA5SP448, ENSG00000275956, ENSG00000278862, SNAP25-AS1, LOC100419928, PKNOX1, SAMD11, WNT9B, C2CD4B, MKLN1, DDX27, AC098828.2, APH1B, ENSG00000248278, UBALD2, RCN3, ZNF600, AC012358.3,
USP2-AS1, C1orf52, ADGRA3, LMAN1L, ENSG00000227953, ENSG00000270330, TEFM, MIR6821, SENP1, Z82244.2, ENSG00000234085, NCK1, STEEP1, AC025580.3, PTPRF, LMAN2L, ZNF619, GCAT, MIR1285-2, SMARCE1, LDLR, SOS1, TRIM71, RUVBL1, AL138762.1,
FAM120C, ENSG00000267191, TMEM86B, AC091212.1, HMGCS2, RAD52, RNA5SP418, ANKRD16, ARL5B, COX6C, LINC02643, XPO6, CAMSAP1, MIR5707, NPFFR2, SOX2-OT, ENSG00000273272, PABPN1, MIR4706, ZNF750, ENSG00000269032, ZNF844, ENSG00000218748, RNU1-88P, CABP2,
IRAK1, CYP51A1, ZNF804B, CENPC, AC090527.3, PSAT1, AP001412.1, GAS2L3, ATP1A1-AS1, PML, SAMM50, CHAF1B, BRD7, AP001063.1, ZNF248, ALG1L10P, MIR6895, LOC107985020, SELL, IRX3, SAMD4A, PON3, ENSG00000253981, ENSG00000259338, MTTP,
AL390719.2, PRMT1, POLR2F, MIR6726, TENT2, CCT4, ZNF81, LYPD5, SHFL, BDNF-AS, POU4F1, ENSG00000279601, CUX2, MIR4716, SNX29P2, TBX15, ANKRD54, ENSG00000278997, POLD4, PRKRA, NFKB1, LINC00501, HHIPL2, WNK2, RNU6-271P,
RAB9A, MICU3, MAPKBP1, AL512652.1, RNF213-AS1, KLHL10, NCR3, TMEM164, MIR378D2HG, RPL5P11, THAP9-AS1, CUZD1, SERHL2, ENSG00000279641, RNU4-86P, ENSG00000229590, ZNF230, NDUFC2, IQCK, MIR4530, AC239799.1, LOC105375992, PLK4, NKIRAS2, ZBED3,
NHERF1, STAT5B, RNU6-1113P, CD27, CCND1, ELOVL6, ADCY6, SCYL1, ENSG00000235945, LINC00886, KLK6, CPNE3, TMEM51, LIX1L-AS1, AL445309.1, SHQ1, BTN2A1, ADAMTS6, ENSG00000231516, NUBPL, RPS6KA5, PPP1CA, VSIR, TRIM16L, VPS28,
IRF2-DT, ZNF76, GPC4, TMEM201, AC136628.4, DHCR7-DT, ENSG00000225728, LEO1, GAMT, CLDN6, ENSG00000260101, LYSMD2, ZNF781, PRRT1, KIAA0319, DSC3, SEC62, BEGAIN, RNU6-874P, SLC39A9, HADHA, ENSG00000254979, SH2D3C, ENSG00000226191, NDUFAF6,
SRRT, PDS5B, ENSG00000282988, PCOLCE, TPRXL, KPNB1, LRRC37A17P, AC080013.6, LMNB2, ENSG00000172974, C8orf34-AS1, ZBTB5, RAB11FIP2, GOSR1, GREB1L-DT, AC012339.1, ABHD11, AQP5, AL135878.1, C10orf95-AS1, AC026770.1, SPON2, HYCC1, MAGEC1, FANCB,
AC004147.1, GPR176, WDR1, ZNF418, MUC1, SLC51B, RNU6-625P, TMEM45B, RNU4-27P, PLXNA3, COG7, OR52R1, SELENOF, TRIM15, RAB4A, FYN, RGMA, SLC22A14, TRIM58, KIF17, PRKCQ-AS1, AC008735.2, RPRML, HNRNPL, STIM1-AS1,
HLA-J, AACS, USP10, SCARB2, ZNF714, MALT1-AS1, CKAP2-DT, ENSG00000258655, ENSG00000224795, GGNBP2, GAL, ENSG00000271109, ENSG00000253535, PRKCH, DOCK7-DT, UBXN8, MATR3, LINC00847, FAM76B, PRSS22, ENSG00000249967, BEX5, RFX7, ACTBL2, MDM4,
PLEKHO2, DNAJB2, KAT7, ACSL6-AS1, MIR138-1, RALGAPA1, LARP1, ENSG00000247735, IL12A-AS1, IL5, ANKRD60, ENSG00000272057, ENSG00000274114, ZNF341, PART1, GTF2IRD1, FAAP20, MRPS34, ENSG00000259088, DIAPH1-AS1, CUEDC1, OSCAR, ENSG00000223653, CBX1, GLB1,
SPATA31G1, AL031768.1, SBF1P2, MT-TL1, ENSG00000228015, H3C10, TP53TG5, SLC2A3, LRRC37A5P, ENSG00000254333, PCDHAC1, ANKRD55-AS1, CER1, ZBTB44-DT, ENSG00000228327, SIRPD, AC015631.1, SKA1, AL645924.1, ENSG00000257052, ANKRD6, S1PR1, ZNF3, ELF5, ZNF143,
KDM2B, LINC01397, SUMO2, ENSG00000282834, KREMEN1, PRAM1, RAB34, AC018809.1, RCOR3, ZHX2, ZPR1, GBP2, AQP6, KDM4D, LINC02777, PPP1R7, LINC01482, ENSG00000272677, NORAD, ZNF813, COG4, ANKRD50, ENSG00000235058, ENSG00000268107, RPL7AP82,
RNA5SP185, ENSG00000273654, SNX4, ENSG00000267799, UTP23, SUGT1-DT, MARCHF2, PAAF1, RNU6-257P, INO80B, LOC100507250, GJB3, PHACTR1, MTA1-DT, ADORA2B, POLR1E, LOC100422497, NUDCD3, IFITM3P2, ENSG00000266013, UBA52P9, HSP90AA1, COX10-DT, OGG1, SKIC8,
ZNF219, FILIP1, CELSR1, CNN1, CISTR, ENSG00000269859, KRT10, ARHGAP19-SLIT1, ENSG00000236894, FLII, CXorf65, NTRK1, ZNF789, KCTD1, L3HYPDH, CAMK2A, RN7SL657P, LOC105372430, INTS6L-AS1, SBF2, SLC25A32, FBXO16, ALG1, RAB11FIP5, CSE1L,
DGAT1, LIN7C, COBL, NOTCH2NLA, PNPLA7, ZNF567, ENSG00000248161, RAB15, RPS3AP29, LOC102723878, RMDN1, ECHDC1, PTGIR, ADK, ATF6-DT, DEFB132, ENSG00000235214, PARVG, SLC30A6, ENSG00000259984, SLC60A2, CCDC127, PARGP1, AL159972.1, AL450344.3,
DGKB, ENSG00000280684, RAI1, PELI2, ARHGDIB, PLEKHO1, ILF3, FABP6, ENSG00000234678, AC011396.1, ENSG00000181135, CDC27, ENSG00000224467, FOXC1, CPT2, MTPN, AHCYL2, LYPLAL1-DT, COMMD3-BMI1, ENSG00000220139, DPH7, SNX16, GPI, NSUN6, AL354919.2,
NDUFAF1, AP000936.1, ENSG00000280778, ZNF518A, EPHB2, RFC5, DYNLL2-DT, ADIPOQ, PEDS1-UBE2V1, ADRB3, ENSG00000259238, AL445493.3, JAG2, HNF1A, UPK2, ENSG00000213904, SLC47A1, KNTC1, TMPRSS13, SLC33A1, C20orf96, AQP8, DEMA1, AL133372.2, PVR,
FAM199X, STAG3L5P, RELCH, MRGPRF-AS1, TAF5L, CDO1, TRGJP, CDC37L1, MAPK1, BEX3, GABRG3, AC026401.1, BEX4, VAMP8, QRICH1, CNOT7, PLD6, TILRLS, DCAF1, PROSER2, CCDC7, GLP1R, UAP1, L3MBTL2, DDX11-AS1,
PRIMA1, CHURC1, LYSMD3, FHOD1, ADORA3, ZNF578, ENSG00000274197, MPDU1, GHRL, ENSG00000203497, RNFT1, DUS3L, SACK1A, ARV1, RPS2P36, CFH, TNFRSF1A, TFPI2, MAP4K3, ENSG00000258159, ELAVL2, TBX2, ACAD10, AC006974.1, FAM240A,
TWSG1-DT, THAP3P1, TMEM128, FBXL20, JPH4, MAP4K3-DT, ENSG00000268957, GCH1, PTBP2, METTL13, RPS27AP1, DAG1, IGFBP3, BUB1B, TGFA, TRMT1, TAFA4, MSANTD2-AS1, SERTAD2, ENSG00000230521, BUD23, SHKBP1, TMEM123, RPS21-DT, POLR2J,
RBFA, ENSG00000280987, AP001094.2, ZDHHC21, UBE2Q2P7, ENSG00000273331, ENSG00000183674, PANK2, H6PD, NQO2, AP005329.3, DALRD3, DYNLRB2, ENSG00000255050, GDPD4, ZNF224, SERAC1, CHI3L1, SLC35G1, ITLN2, AC079447.1, STARD5, AL359475.1, PREX2, CLTA,
FKBP4, NRIP3-DT, NASP, INAVA, DVL3, RXYLT1, ALOX5, ADGRE3, SDHAP1, SYCP2L, AP006333.1, DDX39A, ENSG00000249372, CCNA1, ANKRD40CL, AKAP7, AURKC, SRPK3, PGBD4, BCL9L, YEATS4, NAP1L2, RARA, ENSG00000269460, MYH9,
RARS2, FTLP12, KCNJ2, FGFR4, ERBIN, CXXC1, AL133481.3, LOXL1-AS1, VIM, TOP6BL, RAVER2, CYP4B1, FAM86GP, FBXW8, PMVK, CEP57, PYGO2, TOR1A, STK16, MATN1, ST6GALNAC1, MIR5695, MSRB1, RNU6-1154P, RPL6P26,
ZNF738, TENT4A, C2CD5, FAM86B3P, HMSD, ATF7IP, ASAP2, ENSG00000268061, GPR63, MAN2C1, PERP, ENSG00000270252, RBM8A, TMEM263-DT, AC110285.6, PSMB5, ENSG00000258074, CERS6, AC022966.1, LSMEM1, TRMT2A, OTUD6B-AS1, AP001330.4, DEFB1, ARID4B,
ENSG00000261761, ENSG00000260608, PCMTD2, ENSG00000261431, CBX5, TAF1C, AP003393.1, MIR4309, MIR8087, CST3, ENSG00000274832, AC011773.1, LINC00272, MBIP, ENSG00000235685, TIMM10B, CPLX2, ATP2C1, TYW1B, ENSG00000236731, OSM, DHRS7, LMAN2, RGS19, PARP6,
JARID2-AS1, KIRREL3, HSD17B10, ENSG00000249262, ENSG00000232492, ENSG00000229999, ENSG00000242634, MIR6718, AC019197.1, EIF4E1B, MAP2K4, AC005759.1, CCDC116, HDAC2, SCML1, AC034102.3, MT-CO3, GH1, IP6K2, ENSG00000255669, HELLS, TRIP10, HOXA11-AS, KIF5B, AC009093.4,
TEAD4, RNU4-67P, MIR4316, GPR162, PITPNM2, AC145124.1, SLC35A2, LINC01767, RBM24, RNF4, NATD1, ARL4A, AP005329.2, LINC00471, SLC25A16, TUBB6, SMARCD2, EPHX4, ERICH6, RNA5SP21, AC020978.5, AC100830.2, DAPP1, CX3CR1, LINC02930,
AL358876.2, KIF20B, ZNF669, RLF, VSIG10L, FOXN2, MIR5694, ENSG00000234352, IL1RAP, C17orf58, SPOP, ABT1, AL136115.1, SLC24A3, HSD17B1-AS1, MIAT, ENSG00000240338, CIAPIN1, TRIM46, ENSG00000240063, PRODH2, MAFB, PARG, IGLVV-66, NDUFAF2,
MBD6, LINC03014, HLA-DPB1, AC100786.2, AF131215.2, ENSG00000186369, STAG1-DT, HEY2-AS1, ELAVL3, HARS1, CCDC34, KIF23, SLC35G2, LINC01770, AC009139.1, ENSG00000226570, AC012615.5, MAP2K5, EXTL3-AS1, POLR2E, CALD1, RCN2, LYAR, LOC122455340, ENSG00000248121,
AC091965.1, ZNF611, TMEM62, ZNF419, HOXD13, CXCL8, RNA5SP74, SCTR, MIR425, CTBP1, CALHM5, TVP23C-CDRT4, RFK, EGFLAM-AS4, DAAM2, ENSG00000270332, CLDN20, SNORD60, FKBP14, RN7SKP168, TOMM7, ENSG00000206145, KCNQ2, CALCOCO2, RPL27P11,
FAM124B, MIR3165, LOC107985433, SPINK4, RGL2, PLBD1, SPAG7, RBM14, SNHG20, LINC02729, ENSG00000187988, ICE1, CAP1P2, TXNL1, ITGAM, SSB, MIR3143, NFKBIL1, TRIM67, ENSG00000255376, ENSG00000280420, SLC25A19, HEATR5B, METTL24, AC010531.7,
ASF1B, CTU2, RNU2-19P, RPL6P19, AC246785.3, CSRP1, RAB11B-AS1, SNORD36B, TLR1, PARK7, JUND, ENSG00000256825, AC079414.3, DDX59-AS1, GADD45B, STIP1, CARD9, ZNF609, GOLT1B, S100A7A, AP005264.4, SLC25A5, ZFAT, ENSG00000231793, SPEN,
AMZ2, SRR, DNAJB13, MCM6, NOX4, ZNF688, FRAT1, INVS, ARL6IP5, FKBP2, NEURL4, TMPRSS9, C8orf82, CPB2, ENSG00000261029, AC020656.2, MIR3661, ENSG00000241411, B4GALT6, MSN, PHAF1, RNA5SP493, ENSG00000169084, SERPINE2, AL133268.3,
ENSG00000271849, ENSG00000279744, ANKRD1, INHBA, AC087239.1, STRADB, METAP1D, HPCA, JADE2, DNAJA2-DT, KRIT1, D2HGDH, ENSG00000273812, GALNT9, ENSG00000259080, AK5, ENSG00000267385, STK4, SLC12A9, LINC01101, PNKD, VTCN1, BMI1, ENSG00000276960, AC008522.1,
ENSG00000249079, LINC00523, PPIL4, NFXL1, GPIHBP1, AC138028.5, AL161793.1, MIR4664, THY1, ENSG00000267140, ADIRF, NAMPT, SDCBP, SERINC5, HUS1, ZNF775-AS1, PSG10P, RPL29P35, ENSG00000272384, FSCN1, ENSG00000230121, ENSG00000259992, HBEGF, CFAP418, ENSG00000227492,
BX546450.1, DEF8, ALMS1, PXMP4, PYY2, DNAL1, BAZ2B-AS1, AC068675.1, ENSG00000279673, CNOT6, LINC00601, UBE3C, REN, AC026458.2, SPDL1, ABR, SNX22, LOC101927661, WDR41, SLC6A11, ZFTRAF1, KRT8, PLIN4, ENSG00000237268, ADGRB1,
TRAJ58, PLEKHA2, ZNF395, AC004156.1, LINC02860, ENSG00000260908, ZNF22-AS1, ENSG00000255063, ATP6V1F, PTPA, MYLK2, MAGEF1, PTBP3, TC2N, ENSG00000267121, HOXA5, AL392086.1, ENSG00000275038, LOC107986951, ISOC1, SLC25A22, IGFBP1, BROX, ZNF552, CES3,
SYT13, RNF40, PRORP, OPALIN, AL035701.1, RNA5SP498, LSINCT5, AC091271.1, OBSCN-AS1, AGO4, AC000035.1, NFE2, EPS15-AS1, RBM15-AS1, FBXL5, MYEOV, MMP17, FLNA, MACROH2A2, BAG6, MTERF4, ENSG00000271180, FOXP1, GCNT3, SPG21,
EXOSC6, RN7SL525P, PICALM, FTOP1, FAM219A, HECTD2, SPC24, ENSG00000280449, ENSG00000249238, YJEFN3, ENSG00000213403, N4BP1, TMEM91, IL1B, IL23A, MRPS21, TAF4, PGAP2, CAMK1G, ZSWIM5, IFT57, MOAP1, ENSG00000248350, RNU2-2, COMMD2,
RAD51-AS1, AC002480.4, ENSG00000258785, TRGV1, ENSG00000273637, SHROOM3, BEND6, GBE1, ENSG00000224407, AC092634.4, ELFN1, ENSG00000251309, ENSG00000234782, ZNF787, DRC2, TTC19, ZDHHC23, TRAJ49, RNASEK-C17orf49, TAC3, PIAS1, LRRC40, NUAK2, C1RL, OR2I1,
ASXL1, ZEB2, ENSG00000269321, ENSG00000249673, RASSF4, PHF23, GNAO1, LOC124901405, SMC1A, ENSG00000258690, MRPL57, CENPO, UBXN2A, MMS22L, AL591721.1, AC013565.3, FGD4, LINC02482, MCM7, ZNF451, STIMATE, MZB1, NEBL, SLC17A5, RANBP17,
ZNF653, RNF182, IFTAP, LOC100505774, TANC1, ENSG00000234219, SNRPF-DT, TANGO6, ELOA, MIR6508, NBPF25P, SLC39A11, ACP1, UGT2B15, SLC9D1, CCDC184, GDI2, ENSG00000256098, ENSG00000215878, AC018755.1, CRABP1, SYNDIG1L, TAF11, LOC124903956, CORO1A,
ZSWIM9, APBB1, ENSG00000224086, RNF10, EOGT, EXOSC5, MRPL34, RPL31P23, FPR1, LINC00473, AC008897.2, TCERG1L, AC022182.2, PGAM5, EFNA2, AL121906.1, LOC124900421, PDE4A, SPATA25, ACKR1, BZW1, TNFSF15, C10orf71, ILF3-DT, ENSG00000237879,
CYTH3, ENSG00000272931, IVD, MSH4, GS1-24F4.2, OSER1, SMARCA1, COPS7A, AL355297.2, ZNF671, CAVIN3, ENSG00000225774, MGLL, RNA5SP301, RHNO1, EXTL3, ENSG00000248457, ENSG00000259655, STXBP3, NXNL2, AC007378.1, SLC25A5-AS1, ENSG00000280414, LGALS3, GSTCD,
TMEM181, ENSG00000236936, GNA12, IGLV2-14, HEBP2, KLHL17, SRSF7, ENSG00000274605, AC079949.2, AC016831.1, ENSG00000216331, CEP120, GPR180, ZNF446, LOC124904114, GNPDA2, GOLGA2P5, DPPA4, LOC124903852, WDR43, IFFO2, CTSZ, RNU7-96P, ZCCHC7, ENSG00000265888,
EEF1A1P45, EIF3A, SEMA4G, MIR924HG, ANK2, SNHG8, PRELID3B, H2AX, SPHK1, AC103591.3, ENSG00000204528, ILRUN, CNTRL, SAXO1, CDK11B, ENSG00000253893, AKNAD1, SIX4, CHGB, ZNF703, AL355102.5, RBM4, ECE2, AC233728.1, BICDL2,
RNF32, IL7, TACR1-AS1, SMG1P5, GASK1A, MEIS2, QRFP, RNU6-171P, AC144836.1, NABP2, TACC3, RPL6, SORBS2-AS1, ELK3, AC068790.4, RCC2, CXorf58, FAAP100, CHL1, RBM23, C2orf68, RPL36AP34, WDR90, FAM217B, F2RL3,
LINC01607, ZCCHC12, ALG9, AL445490.1, AP3M2, HILPDA, AL157832.1, ENSG00000244619, TBC1D8, MICA, ZNF549, TRMT5, ENSG00000229858, WSB1, TRIM59, PNRC1, BASP1-AS1, AL450992.1, PXMP2, KICS2, ADRA2B, PYGB, AC006449.6, ENSG00000186493, MIR6892,
ENSG00000257065, NR1H3, SSRP1, DENND10, SCX, RPL31P58, DDX10, ENSG00000251526, LOC105371757, C10orf105, UBA2, BLMH, LOC100129434, NECAB2, BSCL2, FGFR1OP2, AC006116.5, IL10RA, CCNT2, LOC124904151, UGT2B10, AC008750.5, AC008875.1, TAF5, ENSG00000279807,
ARIH1, NR2F6, ADGRV1, FAIM, CBLL1-AS1, RASL10B, RRP9, SULT2A1, SLC22A4, NANP, ZNF317, EEPD1, PFN4, ENSG00000280357, TNFRSF21, ENSG00000279407, APP-DT, SRRM3, ARNT, PABIR3, RPLP0P10, GSDME, SLC22A8, TSPAN15, PRR29,
NXT2, AL162591.2, TCIM, GRIA4, ENSG00000231856, WASH3P, BTAF1, ECE1, NACA, ZNF524, LOC124900193, EMC3, LOC105370792, EFHC1, WDR83, RPS19BP1, STX10, ENSG00000226856, NOC4L, FUNDC2, TMEM222, OR6N2, TMEM9B, AC020661.4, KIF9,
EPB41L3, OSBP, FOXB1, GPR146, AC004895.1, POLK, RNA5SP395, TMEM126B, YAP1-DT, PRSS21, TSLIG2, RIC8A, ENSG00000237934, SLC19A1, AF129075.2, PRRC2B, EMP1, ENSG00000253695, PRMT5-DT, FMR1, ENSG00000247199, ZNF697, KLHL18, SPESP1, ENSG00000224614,
CNTN2, GLB1L, ENSG00000271495, ENSG00000226425, AL031710.2, TNFAIP8, PAX8, LINC01625, SCAT1, ENSG00000272068, TDRD3, WRAP73, ANKRD36B, POLD1, SLC9A4, AC119677.1, CRIM1-DT, UIMC1, RNU6-1219P, FSIP2, RNASEL, LIN28A, AFTPH, PNPLA2, ECSIT,
NALCN-AS1, PABIR2, SRPK1, ENSG00000256950, ZBTB34, GGCX, MIOS, FCHO2, LINC03051, AC005381.1, LACTB2-AS1, ENSG00000186301, INPPL1, SYBU, ENSG00000196096, CLN5, BUD13-DT, ENSG00000270069, GRAMD4, ZBED1, GIMAP6, YTHDC1, EIF4A1, EML4, ENSG00000253258,
ARL1, PLEKHA3, HOXA6, SAT2, COPB1, LINC01694, PGLS-DT, NTN1, CCDC63, RN7SL211P, UHMK1, HDLBP, ENSG00000224321, AC105219.3, SLC2A12, AC007405.2, NDUFA11, ENSG00000247324, STX11, FEM1C, ENSG00000279590, ZP1, MRPS25, SMIM10, TK2
